Organism: Homo sapiens
Source: miEAA, NPInter mature

microRNAs (14):
hsa-miR-188-3p hsa-miR-3167 hsa-miR-320a-3p hsa-miR-320b hsa-miR-320c hsa-miR-320d hsa-miR-421 hsa-miR-4429 hsa-miR-4458 hsa-miR-4500 hsa-miR-6866-3p hsa-miR-876-3p hsa-miR-9-3p hsa-miR-98-5p

microRNA set: ONECUT2
